MP:0004810 decreased hematopoietic stem cell number
Mus musculus, Enrichr library MGI Mammalian Phenotype 2017

Set type: genes associated with a phenotype

Genes (46):
- Arid3a (AT-rich interaction domain 3A)
- Asxl1 (ASXL transcriptional regulator 1)
- Bcl11a (BCL11 transcription factor A)
- Bcr (BCR activator of RhoGEF and GTPase)
- Cbfb (core binding factor beta)
- Cdk6 (cyclin dependent kinase 6)
- Csf3r (colony stimulating factor 3 receptor)
- Ctc1 (CTS telomere maintenance complex component 1)
- Cxcl12 (C-X-C motif chemokine ligand 12)
- Ercc1 (excision repair cross-complementing rodent repair deficiency, complementation group 1)
- Erg (ETS transcription factor)
- Etv2 (ets variant 2)
- Fancd2 (Fanconi anemia, complementation group D2)
- Flt3l (FMS-like tyrosine kinase 3 ligand)
- Foxo3 (forkhead box O3)
- Gata2 (GATA binding protein 2)
- Gpc3 (glypican 3)
- Hax1 (HCLS1 associated X-1)
- Id1 (inhibitor of DNA binding 1, HLH protein)
- Il6st (interleukin 6 signal transducer)
- Jak3 (Janus kinase 3)
- Kat6a (K(lysine) acetyltransferase 6A)
- Kmt2a (lysine (K)-specific methyltransferase 2A)
- Kmt2e (lysine (K)-specific methyltransferase 2E)
- Lif (leukemia inhibitory factor)
- Lig4 (ligase IV, DNA, ATP-dependent)
- Mbtd1 (mbt domain containing 1)
- Mecom (MDS1 and EVI1 complex locus)
- Mpl (Mpl proto-oncogene, thrombopoietin receptor)
- Msi2 (musashi RNA-binding protein 2)
- Myb (Myb proto-oncogene, transcription factor)
- Mycn (Mycn proto-oncogene, bHLH transcription factor)
- Pclaf (PCNA clamp associated factor)
- Prkdc (protein kinase, DNA activated, catalytic polypeptide)
- Rapgef2 (Rap guanine nucleotide exchange factor (GEF) 2)
- Rassf2 (Ras association (RalGDS/AF-6) domain family member 2)
- Rpl27a (ribosomal protein L27A)
- Rps27l (ribosomal protein S27-like)
- Runx1 (runt related transcription factor 1)
- Sox17 (SRY (sex determining region Y)-box 17)
- Spi1 (Spi-1 proto-oncogene)
- Tacc3 (transforming, acidic coiled-coil containing protein 3)
- Tle4 (transducin-like enhancer of split 4)
- Trp53 (transformation related protein 53)
- Tspan3 (tetraspanin 3)
- Zfx (zinc finger protein X-linked)
